Compound: GSK1326255A
Species: Homo sapiens
Database: DSigDB
Evidence: kinase inhibitor profiling, GSK panel

Targets (12):
- ALK (ALK receptor tyrosine kinase): 2.55% of control activity at 0.1uM; 13.42% of control activity at 1uM
- CLK2 (CDC like kinase 2): 6.19% of control activity at 1uM
- EGFR (epidermal growth factor receptor): 10.88% of control activity at 1uM
- IGF1R (insulin like growth factor 1 receptor): 8.25% of control activity at 0.1uM; 6.36% of control activity at 1uM
- INSR (insulin receptor): 2.48% of control activity at 0.1uM; 2.71% of control activity at 1uM
- INSRR (insulin receptor related receptor): 6.72% of control activity at 0.1uM; 2.76% of control activity at 1uM
- LRRK2 (leucine rich repeat kinase 2): 14.45% of control activity at 0.1uM; 10.31% of control activity at 1uM
- LTK (leukocyte receptor tyrosine kinase): 5.36% of control activity at 0.1uM; 5.01% of control activity at 1uM
- PTK2B (protein tyrosine kinase 2 beta): 5.07% of control activity at 0.1uM; 3.19% of control activity at 1uM
- TNK1 (tyrosine kinase non receptor 1): 7.19% of control activity at 1uM
- TSSK1B (testis specific serine kinase 1B): 5.21% of control activity at 1uM
- TSSK2 (testis specific serine kinase 2): 8.92% of control activity at 1uM
